Natural killer (NK) cells, Fat
Mus musculus, singleCellBase

Papers: Single-cell transcriptomics of 20 Mouse organs creates a Tabula Muris
Tissue: Fat

Markers, PMID 30283141 (3):
- Gzma (granzyme A)
- Irf8 (interferon regulatory factor 8)
- Nkg7 (natural killer cell group 7 sequence)
